Factor: TAF1 (TATA-box binding protein associated factor 1)
Organism: Homo sapiens
Source: GTRD 20.06 (part 4 of 7)
Method: at least one ChIP-seq meta-cluster of the factor in the promoter, -1000 to +100 bp from the transcription start site

Bound genes, continued:
LY6G6D PAH AP001062.1 HEXD TNS2-AS1 ENSG00000221857 CCDC28B ENSG00000212978 CPED1 HORMAD1 ENSG00000237301 BCL9 PCMT1 ENSG00000218890 NDUFB4 CCNG2 CKS2 VCF2 PARM1 PABPC5 POU4F1 PDCL2 VLDLR HSD17B11 HK2-DT
STX1B AP4S1 CCNH ENSG00000279382 NDUFA5 MALT1-AS1 ENSG00000231292 LINC02613 ENSG00000235944 LRRC34 KRAS RFC1 ENSG00000260892 AC007950.2 MIR378D2HG JPH3 C5orf58 DRD4 SCUBE1-AS2 ENSG00000144785 DDX1 EPCIP-AS1 SPSB3 ARHGAP5 TRIM41
COL6A5 ENSG00000273066 TTC24 TERF2 ACOT12 ENSG00000255916 ENSG00000255507 PHF14 USP49 POLR3H ZFP37 RPS6KA5 ACAA1 UCK2 RPSAP31 PLGRKT AC009041.1 PRPS1 TSSK3 VPS13A ZNF500 AL034428.1 PRPF39-DT COQ3 C10orf88B
TSHR AC116351.2 ENSG00000224565 CCSAP DNAL4 FABP1 ENSG00000250938 RMI1 ENSG00000225871 AC005046.1 SLC5A2 PRRT1 UBE4B WNT9A UQCR10 PSMG2 ZNF414 CIDECP1 ADGRE3 LZTS3 RHOBTB1 RHBDD1 SLC7A1 SYCP3 GPHRA
PCID2 CLDN7 YWHAH-AS1 MIR3945 TMEM205 S100A1 MDM4 NEK3 ENSG00000272896 PLEKHA3 NDFIP2-AS1 AP001619.1 ENSG00000243501 ENSG00000280211 ANKRD12 MIR4259 NAPA IFT74-AS1 FBXL14 ZNF682 ZBTB48 AL031600.3 TLE1 NCDN PTBP2
SHOC1 AGO3 TG CD52 DLX4 AC113398.2 ENSG00000283010 FAM13B CNPPD1 EN2-DT RNF126 EMP1 CTNNBIP1 ARL14EP ATP5PB DOCK10 UNG ENSG00000279673 PTDSS1 MFSD1 RPL31P7 LIPT1 NDFIP1 GHRHR NFX1
RUNDC3A SLC19A1 CNOT8 LINC00847 TAF1 CYP2E1 CYBA PDXDC2P-NPIPB14P RPL15 KIRREL3 UBE2L6 CCM2 XIRP1 ENSG00000223791 RAB40C EPS15-AS1 EME2 RP9 SMG1P5 ITSN1 NRSN2-AS1 CLDN3 LRIG1 KCTD17 AC011509.2
ENSG00000267618 CYP2C8 ENSG00000213205 NKX2-1 MAP2K7 LOC124900275 PAFAH2 MPIG6B TYW1B KRABD4 LOC101927687 ATP2A2 PCOLCE-AS1 SCNN1D REPIN1 FOXD3-AS1 MROH9 WWP1 SRPK3 LINC02074 MUC12 ENSG00000248693 PDPK1 TAPBPL AC100793.2
ENSG00000279093 AGT MMP15 AC106744.1 E2F6 ZNF90 ACOT2 SNRK BHLHE22-AS1 GTF3A GANAB CD247 MROH5 VPS37B ENSG00000228709 YTHDF2 ENSG00000225302 NME9 PAPSS1 ENSG00000237042 FDXR ENSG00000246323 PPP1CA ENSG00000234832 MIR600HG
RTL5 MAPDA TMEM218 S1PR4 ENSG00000280116 ITIH1 ENSG00000213904 TAF6L SRPX2 PUS7 TIFA GLT8D1 PDZD2 ENSG00000197099 AC079610.1 CDHR1 CFAP97D2 MOB3C ENSG00000116957 ANKRD54 WDR7 DNAJB9 UMPS HOXB8 ENSG00000226043
DOT1L FAM89A C1QTNF1-AS1 HSPA4L LDHD KLLN ANO3 MAGIX MDFIC ENSG00000215452 RNU11 ERICH6B VPS54 SDHAF4 EGLN2 BTNL9 NXPH4 ILK SNAPC5 NEDD4 AC087239.1 KSR2 ZBED11 CELA3B PTAFR
AL590133.1 FBXO17 ENSG00000260282 LZIC RNVU1-34 COPS6 CNPY1 ETHE1 DYRK1A ZFAND2B FRMD3 LINC01600 CA5A TMUB1 RNU6-384P NOVA2 ENSG00000244153 FBXO8 ADAM33 CAMSAP3 SYT14 POU2F2 ETV3 PAM ABCC10
TVP23C RN7SL840P EEF1A1 S100A2 EIF1 WLS LCAT LTBP3 CPNE9 FAM110D ZSCAN23 MFAP4 CCNQ ZEB2-AS1 ENSG00000216519 NRSN2 ENSG00000272710 OR7E14P MIR141 MIR449C GDPD3 SYNE3-AS1 CHMP1B2P ZNF529 NMU
CFAP61 YAE1 ENSG00000271361 ENSG00000273269 CHRAC1 MIR6859-4 PCDH15 MARCHF3 ZDHHC22 MCHR2-AS1 NEDD8 ENSG00000264070 PWP1 SYCP2L SEC23B GLOD4 CXCL16 PIN1-DT CRYL1 ENSG00000260498 KCNQ4 ZNF300 RING1 AC245041.2 ENSG00000233613
MT3 PHF7 VMP1 ANKRD17-DT CFH KRTAP5-11 RAB5B SARS2 IGFN1 ENSG00000272617 USP27X SNX2 ATP6V1E1 PAOX FAM86KP TRIM21 SCAND3-AS1 SNHG8 LY9 BMS1P4-AGAP5 ENSG00000236172 EMC6 AGMO AF213884.3 SPNS1
NPHP4 TMEM41A MIR4453HG USP27X-DT SYNPO ENSG00000223401 LOC124903667 KRABD5 PEAR1 GNB1 GUK1 ZNF362 PID1 ENSG00000180867 FGF14-IT1 PSMA4 C5orf22 ATF7IP C3orf52 MIR5087 ENSG00000250622 RASSF1 ASGR1 FAF2 KRTCAP2
POLR3G AC010205.1 TIPE3 RPLP0P12 UTP25 ENSG00000279136 GORAB ZNF311 IL15RA MFAP3 HSH2D ENSG00000261645 ANKRD60 MESP1 MNT ANKRD45 FBLN7 TRAPPC5 RMDN2 PATL1 KLHDC4 MIR602 ENSG00000274702 AL442128.2 PATZ1
SELENOH C17orf114 AC007405.3 PITPNM2 STEEP1 SUGT1-DT SETD3 CIBAR1 SERPINC1 MRPL42 C12orf60 LOC124904890 ENSG00000253535 PAIP1 KCNG3 PDX1 ENSG00000235790 AC126763.1 GPR160 AC069148.1 CXCL2 TRBJ2-2P DENND6A ANKRD24 PEX3
SLC38A12 ENOPH1 DGAT2 CUL3 ADGRL4 LOC101927608 LOC100288637 JAKMIP1 LCN2 EEF1D PLD3 ENSG00000162685 SNED1 TCP11 ENSG00000267432 ENSG00000228432 SH3BGRL DYNC2I2 TC2N TCF19 ATG5 ARTN ZFX ADRA2B ZMYM5
SLC23A2 ERI2 P2RX6 CYP26A1 ENSG00000273720 DICER1-AS1 WWOX CEP104 ENSG00000277108 LOC102723324 MIR4310 HNRNPD C19orf47 MAST3 ZBTB44-DT TNRC6B HS1BP3 CD2BP2 HBM AC123912.4 AC125611.3 CLPX IL17RB TADA1 BARHL2
TIAL1 CCDC28A-AS1 CLOCK PIKFYVE GIPC1 JPH2 LINC01409 LRRC8A AC097372.1 TRIM11 CYP2D8P RPS2P46 AC108751.4 INSL6 N4BP2L2 TNFRSF10B DMRTB1 CAMK1 ENSG00000274949 ADAMTSL4 RAB11FIP3 ZNF25-DT AL583722.2 GON7 INTS7
EXOC3 AL606970.1 ATP11C C10orf90 NDUFV3 RNU4-1 CAMK1G ENSG00000273596 PPM1A LINC00629 RBMS3-AS3 CDK16 DALRD3 STK17B DACH2 TMOD2 AC091564.6 ENSG00000273259 LINC01629 AL807752.2 ATAD2 TNRC18 HSP90AB1 KRT18P18 KCNK4
NEIL3 MARCHF7 PACS1 TTC28 NFKB1 ENSG00000267335 CTSF BHMT GOT1-DT RRM1 EFCAB6-DT ENSG00000277878 PDE4A FLCN THBS4-AS1 CYP4F3 NDRG3 CYP1B1 SLC26A10P ENSG00000216687 RTL6 ENSG00000273106 GFOD2 RHEB VAPB
KANSL1L RHOF AK2 ENSG00000267767 SENP5 BACH2 ENSG00000229498 METTL23 AC022098.4 CLN8-AS1 MRPS26 TBPL1 BAG6 AC015849.2 DESI1 ENSG00000273151 ENSG00000259863 ALDH8A1 PPP1CB ICE1 ZNF687-AS1 ENSG00000255641 LOC101928733 KHDC4 CYMP-AS1
B3GAT1 ENSG00000231802 LOC124900327 LOC100289230 SERPINA5 ENSG00000254027 DNM2 MISP3 ENSG00000228201 ABCA10 DYRK2 ENSG00000253885 URI1 TNF LRPPRC TUBB ZNF491 GSTO2 BAG2 ZFYVE16 BET1 POLN TMEM178B HSD17B1 PLCD1
RSAD1 PEX5 CGAS AL359258.2 POLK PIK3R1 PIN1 AC093072.1 GNA15-DT ZNF546 GORASP1 ENSG00000279930 GTPBP3 SCARF1 SUFU ANK2 NUP88 ENSG00000245552 S100A16 PRPF38A EFCAB11 SESN2 ALKBH4 GINS3 PPARG
PSD2-AS1 PSMD1 LIN52 G6PC1 LAMTOR3 C1orf21-DT UBE2G1 UQCRH APOC2 SNHG4 COL25A1-DT DTWD2 USH1G ENSG00000267532 TMPO-AS1 AKTIP AL137802.2 POGLUT3 CLDN9 MUC4 SLC6A17 PHF8 PRKD3 VWC2L Z99572.1
MOB3B ROBO2 CREB3 KC6 SASS6 TSFM ZER1 SLC15A3 DHRS12 AL355001.2 ZNF587 MSANTD3 ATP5PF MAP4K4 PDGFA CYP39A1 RN7SL1 SMTNL2 KIF1C AKR1C8 CFAP91 STON2 ENSG00000233609 M1AP TUBB4B
LGALS8-AS1 ENSG00000272146 KCNH1 OTOF RIBC1 PLEKHM3 SPIN1 KIF17 HSF4 LOC100421259 RBM27-POU4F3 ERCC4 NSMCE3 FYN CFAP57 ACTN1-DT ENSG00000265356 DEF8 NMT1 MAPRE3 DDX51 HDAC8 ARHGAP11B-DT RPL36AL GLRX2
WDR59 NFATC2 ACOT6 CETN2 ORAI2 LEMD1 ENSG00000255267 RTF1 ENSG00000267737 ENSG00000274605 NDUFA3 SPX SNORD104 CFAP144 RN7SL646P SIRT2 CSE1L AC009511.2 WDR70 C10orf143 EID2B HLA-DQB1-AS1 MICOS13 AL035701.1 SLC16A1
HTRA3 ATP6V1E2 DARS2 NKX1-1 RPL39L ENSG00000130703 ENSG00000259917 DYNLT3 WFIKKN2 ARMC1 GAS1 OSBPL6 AC144836.1 TNK2 LINC02090 ANGPTL4 RACGAP1 NR0B1 HAR1B TBPL2 PPP1R26 ENSG00000229593 H2BC10 GSKIP TXNL4A
RAP1GAP2 DPP8 DHX57 ENSG00000223799 AC008686.1 PRDX6 LINC03013 TRPV3 MAPK8IP3-AS1 GASK1B SETD1A HIP1 SLC10A4 GHITM PLCL2 NFE2L1 RPIA AC120114.2 SMC1B RBAK-RBAKDN SPATA7 PSD HACL1 OBSCN-AS1 AC008735.2
CAPZB BRCA1 PER1 PKP3 AC079949.2 FGF18 ENSG00000271741 CNPY2 DNAI7 VDAC1P13 E2F8 NTRK2 FAM178B AC092069.1 KIF1A SCYL2 RNF208 KLF10 ENSG00000258527 NDRG2 WNT1 ENSG00000186047 HCN1 ENSG00000226472 LINC00485
S100A11 SLC7A7 SAFB PDHX MCTP2 ENSG00000249372 AL035420.3 RNF38 FAM234B WDR53 BCL10 POLI ENSG00000262772 SYNJ2BP-COX16 DPY19L2P1 TEAD2 UNC13D RPS6KA6 ENSG00000215146 PLA2G4A PLAAT5 EPB41 ANKRA2 ABITRAM AREG
ARHGEF26 NETO2 PKIA ENSG00000225850 ZNF71 GTSF1 ENSG00000228146 CREB5 MIR194-2HG ENSG00000248996 MICALL2 CEP89 MINAR1 TAF5 FASTKD3 HPS6 HIST2H3PS2 AC008897.2 ZMIZ2 GLDC AC067750.1 AC007656.2 ENSG00000227766 ENSG00000212541 LYNX1
ENSG00000228007 NSRP1 SYTL3 LINC01215 GLI4 PAF1 ZNF827 CMTM1 PBXIP1 ENSG00000280287 AGTR1 ANAPC2 ULK2 SLF1 PPIF AC064836.3 ENSG00000260806 ARHGEF26-AS1 TNS3 TXLNG ZNF274 AC016027.1 NID1 ENSG00000226964 LENEP
ATXN10 MAHAC HNF4G DDB2 GCC2 NLRC3 BAIAP3 LOC124903037 SLC9A8 DDAH1 QTMAN-AS1 RN7SL832P ZBTB44 DNAH8 ARHGEF4-AS1 MRPL47 AC006974.2 HSBP1L1 ECHDC3 ENSG00000283310 ENSG00000224322 SLC5A6 ECE2 MIR4674 ENSG00000267653
KIAA0232 ENSG00000241621 ENSG00000233547 FBXO45 DRAM1 ENSG00000257681 RFXAP ENSG00000271784 RIMS3 USF1 SNHG21 L1CAM PFKP ENSG00000131152 SWAP70 ENSG00000224441 PARD6G-AS1 AC108673.2 BOLA1 AC087565.1 RDM1P5 FAM114A2 LINC00939 SBK2 MRPL53
ENSG00000275038 FGF22 STK40 CYP2W1 ZNF3 UNC5D IGHD5-12 ACO2 MKLN1 AEN ZNF322 RBFOX1 LOC124904553 GPR143 EMC1-AS1 SCMH1 NFIC ZNF672 PCGF3 B9D1 ENSG00000184012 ZNF346 SEC61A1 THBS4 NIBAN3
RASSF2 TMEM59L ENSG00000273291 SERTAD3-AS1 SNORD110 AC067751.1 TGFBR1 ENSG00000256407 PLAAT3 MRPL12 CTTN LINC01547 NANP LINC00958 MTPN CFAP20 AP002893.1 RNU4-2 AL049874.3 LOC100422399 EPHA2 LRRC75B ENSG00000254779 MIR4435-2HG DGKK
SUMO3 HVCN1 LINC02434 MIPEP C1orf52 KDM1B MAPRE2 AC007834.1 ALG14 AP003071.1 THSD1 ADH1A AL360268.1 ADGRB2 TTC39A ENSG00000253102 S100A6 DPM2 LMX1B-DT ENSG00000223669 LRP8 TNIP2 AP005137.2 RPL13A ZNF585A
HTR5BP SELENOP CARM1 ZSCAN10 TNS1 NAA35 PAIP2B ENSG00000253133 WASHC2A NOP56 ENSG00000237797 ZNF18 ENSG00000260932 NCF2 NLRP1 ENSG00000253633 HACD3 RCAN3 CXCL3 AC105935.1 IGKC SSU72-AS1 RALGAPA2 TSPAN18 FAM151B
ENSG00000231154 ITFG2 CCL15 APBA2 ARHGAP15 Z98752.4 ENSG00000258048 BCL9L ENSG00000260357 RPL21P25 DMGDH NUSAP1 ENSG00000203761 FCER1G ZNF304 LINC03042 ENSG00000242759 PSMD2 RHOBTB3 TAF6 GABRQ SCAMP2 USP29 ARHGAP29-AS1 ENSG00000279610
AC004882.2 ENSG00000258743 KAZN EGFLAM EGR3 NACA4P ZC3H6 CASP10 SPATS1 KIAA0825 ACTR5 VRTN CEP192P1 COQ10A ZDHHC24 CEP15 CCDC13 ENSG00000279422 KRTCAP3 ICA1 HCG18 MATN3 PACRGL SCUBE3 RPS14
SMARCD3 ENSG00000248532 OR7E47P RUNX2 KCNMB3 STX16-NPEPL1 LINC03015 AC074389.3 MIR5707 LMBRD2 TAF3 ZNF710 CLDN10 ENSG00000251112 BTBD17 SGF29 COMTD1 UNC119B ENSG00000237945 SNORD118 EEF1E1 ENSG00000283189 WFDC3 BBLN ATP2B1
NOD2 MAPK11 CPT1A ENSG00000224220 TFPT ENSG00000253390 AC004263.1 RNA5SP478 PAGE5 ABHD17A MRPL51 DCTN3 AC024575.1 AL645608.1 TMEM222 ATP2B2 LINC02831 MFSD11 PELO AC090630.1 BRF1 SLAMF1 AC009654.1 ATAD3B STOML2
ENSG00000266282 TIAM2 ATXN3 PLK1 ENSG00000223349 SIL1 ALCAM GNA12 ENSG00000233509 MKLN1-AS ENSG00000271335 PON1 UBQLN1 TMEM132D-AS1 LYRM2 RSPH14 NEFM ENSG00000253266 MIR30E VARS1 HAPSTR2 CACNA1A USP4 ZNF19 H2BC17
ENSG00000272438 PRAME-AS EYA3 AC007405.2 BCL2L2-PABPN1 JAGN1 SF3A2 SPCS2 NRDC ENSG00000214189 TLE6 RPE CCNK TPP1 CCT3 ENSG00000258815 FGF11 ZNF225 HYPK CASTOR1 GTF3C3 DCAF11 AC034223.1 VWA5B2 ZNF213-AS1
FN1 TPCN2 METRN RAI1 FBXW5 TTBK1 PCNPP2 AC025162.2 ENSG00000270504 ENSG00000277311 AP001469.3 ENSG00000215734 FOLH1 NBPF9 GPR155 BDH1 UBE2V1 ERCC3 ENSG00000239941 GNB2 AC060809.1 ZNF784 COL1A1 RAB18 UBR1
ENSG00000279212 MUCL1 PES1 UBA52 MIR3189 SULF2 AP001267.1 B3GAT3 ENSG00000274562 HECW2 SNORA14B CRLF2 AC090983.1 SRSF11 GOLGA3 SERPINA3 ARMCX1 MRPS5 CPTP NHSL3 RORC S100A14 ZBBX PCDHA12 ENSG00000231703
SRMS ENSG00000280122 AC100788.1 PPP1R37 ZNF830 WHRN ENSG00000249149 LOC102724159 SYNE4 MROH3P MICAL1 KIF13A NEK9 ACAD8 WDR82 DCTN6-DT LDAH AC073046.1 AL158211.3 HOXC-AS1 ZNF839 PRAME KDM7A FEZF1 ENSG00000226425
ZFP42 BATF ENSG00000167807 DBNDD2 NAXD-AS1 INPP5B AC025580.3 KIFC1 AC120498.8 HLA-F DCTN2 DOCK6 ACTR2 NHLRC1 ENSG00000282907 POPDC1 ARHGAP44 ENSG00000176700 AC000035.1 NRDE2 CFAP251 GTF2H4 HOXA13 ENSG00000283515 AP000474.1
IGF2 ENSG00000283023 GBP4 PRTFDC1 GPR89P CENPX AP000350.5 DAZAP2 ADPGK KGD4 ZBTB2 CDH3 TOR1AIP1 SLC35B4 TRAK1 CHCT1 LINC02735 RNF166 CLEC17A SURF1 LRRC7 ENSG00000243300 ENSG00000245281 DEPDC5 HERC3
MYO15B PRKCZ-DT HELZ2 ENSG00000279700 CNP LINC02352 MCOLN3 SLC38A4 ZFYVE21 NOTCH4 SGK1 SNTB2 DOK4 CELF2 TMEM74B ENC1 KCNQ3 ENSG00000236325 ZBTB41 PSME1 SPMIP5 CRIPTO CUL1 CHKB-CPT1B MOXD1
GADD45A UBE2F-SCLY LDHA CFAP70 MIR6089 PREX1 IRS1 RORB AGPS ULK1 SDE2 MCEE ENSG00000267047 ENSG00000256825 HARS1 SSC4D PXT1 CORO1C CRK ZNF205 DCAF6 ENSG00000260450 H4C2 ICAM3 SNRPA1-DT
LINC02936 ENSG00000278200 LEAP2 SRRM1 BORCS7 GIPC3 PCNT PCSK7 RN7SKP192 CSTF3-DT AVPI1 PCGF2 C12orf57 MIR365A ENSG00000259424 RFXANK MAP2 H2AC6 NR2C2 ZFPM1 KRT19 CCDC93 MRPL57 OR10AH1P ARMC8
ENSG00000215154 TASL TMEM106A DOCK5 RFPL2 CBLL1-AS1 RNU6-469P NBPF3 AC132938.1 SENP6 ZNF875 HSD17B7 EAF2 AC120498.2 PGD LOC124904039 ZNF644 SYT13 ENSG00000268751 AL034548.1 ZNF763 BCLAF1 RPS27P30 MANEAL FZD3
NSMCE1 AC012368.1 LINC01280 JMJD1C-AS1 TEKTL1 ENSG00000253320 ERRFI1 AC092675.1 SLCO1A2 GRIK4 RASAL2 NINL AP001107.5 EIF4ENIF1 CACNB4 LIN28B RPAP3 ZNF853 EIF5B ARMC7 ENSG00000255166 MLLT11 AHCYL1 ATP6V0D1-DT AL355490.2
MIR619 DORIP1 PARD6B MT-TP EPS8L2 GPR6 OXTR METTL26 EPCAM VPS45 CCHCR1 DCLK2 CCNO KIF15 BEX4 ENSG00000274944 ZNF271P ZNF140 RBP5 TMED1 HILPDA PCDHA11 TBCCD1 TBX2 CPLANE2
CLP1 MORF4L2 SEPTIN4 AC005329.3 CP ENSG00000251003 HSDL2 ENSG00000273154 ENSG00000256030 MYO1E LINC02391 BST1 GGA3 AC112219.2 FLVCR1 ENSG00000254678 SBNO2 ENSG00000279164 WDR62 SAMD9 GDF15 NAA38 ZNF181 RAB10 LINC00229
ZDHHC6 BRCC3 NGFR-AS1 PPP2R1B CD164L2 MTRF1L GPD2 C2orf72 EVA1A DENND10 SLC4A11 GGCX CCDC9B SWI5 SHQ1 FAR2 HMGN4 AL356441.1 ENSG00000234476 PNRC2 COL24A1 RGPD3 CDX1 ENSG00000270982 GINS1
MAP1LC3B2 ENSG00000259088 SNORD23 BRIX1 CTSB TASOR ENSG00000196826 ENSG00000238287 CCDC148 TWSG1-DT WDR20 VTRNA1-3 LINC01970 S100A13 THTPA GORAB-AS1 BSG YAP1 LIPT2 ENSG00000266036 DNAJC24 ENSG00000230647 ATP6V1C1 NAA50P2 LINC03033
NARF-AS2 RPGR ENSG00000196593 AC002398.2 SLC12A5-AS1 TLCD5 LINC01484 ENSG00000225216 LOC105373411 PSMC3IP IPO13 DNAJC17 CREBBP CHAC1 MIR4733HG KAT5 LINC00605 AC100791.1 NCOA3 NLGN3 ENSG00000151067 SLC12A6 PRR7 NUBP2 ENSG00000276718
SLC43A2 SLC36A3 KNL1 PACS2 TNFAIP6 ENSG00000243696 RPS7 ZSCAN5A VLDLR-AS1 USP21 ENSG00000255642 ENSG00000231909 VIRMA-DT FOSL2 STK32A ATP8B3 SEC1P ENSG00000283411 CAPS2 RNU6-830P SURF6 SNAP29 SELENOT TNPO2 ENSG00000272967
FAM111A-DT TRAPPC10 URAHP NDUFC2-KCTD14 NSMAF ASPSCR1 RXFP4 YIPF6 NUP43 ENSG00000234515 SNORA7A CRNKL1 NUDT3 AGMAT LOC105371734 AC016876.3 FMO3 LINC01169 BANP GFI1 NCOA4 DUS2 CHMP5 ALDH5A1 ENSG00000251604
CTNNAL1 SLC6A12-AS1 ENSG00000272446 RAB11B-AS1 ZHX1 ETNPPL RPL27 DNAH9 ENSG00000277653 MPDZ ZCCHC2 KPNA7 LINC00311 SYS1-DBNDD2 PLXDC2 RGL4 CENPH PLEKHG2 GTF2H1 AC138932.2 CBX6 SYDE2 NIM1K MYH7B GFOD3P
RTEL1 PGAM1 ZBTB8B MIR200CHG ENSG00000261717 ANGPTL8 ENSG00000215838 IL17RC CIB4 MTF1 INO80E CLN6 NIPAL2 CAAP1 ABCB7 AC125613.1 PRPF39 FAM229A TCF7L1 B3GNT9 DNAJC13 TMEM14B-DT MUSK GNAS-AS1 LINC01124
TCF21 ALKBH8 SETD6 TLCD1 ENSG00000272647 IL13RA1 LINC02138 RNY1 ENSG00000257319 ST13 OPA1 ENSG00000275468 C10orf67-AS1 DISP2 ENSG00000246889 PRICKLE3 RPL17 SAMSN1 APOC1P1 ADAMTSL3 AC005609.5 ENSG00000239445 AC063976.1 ENSG00000258728 WNT7B
SLC37A4 PRIM2 SBF2 CYTH2 ENSG00000279296 PDCD1LG2 AL645941.3 CRLF1 CALM2 FAM161B DDX39B-AS1 PHF3 FAM117A ITFG1 LOC101928622 MYSM1 NT5C1A MIR5700 IL17D CHAMP1 PROSER3 SOCS7 STMP1 ZMYM4 SERPINH1
METTL22 TMEM258 ENSG00000226465 TMEM214 ENSG00000236894 PTP4A2 HELLS SMURF1 CCNT1 ENSG00000257582 CDKN2B CCDC125 OXNAD1 MADCAM1 DNAJC11 GPR107 GPRC5B IL1RN HCFC2 AP007216.1 ENSG00000279075 ENSG00000184220 DNPEP-AS1 PDE6B EVI5L
PLPPR1 KLK2 XIST NXF1 FOXA3 DYRK3 TXNDC9 NKAPP1 SEMA4B ZC3H18 APOL3 SF3B6 TCL1A DQX1 ANKRD55-AS1 ENSG00000262879 PARP15 TRAPPC2 STAM-DT ENSG00000145391 CHST9 AZI2 SPNS3 ATR THSD4
ARHGAP40 SFI1 ENSG00000268750 MIR200C AC006238.1 TP53BP1 TRIM56 RNY3 ATG16L2 SLC38A2 RAVER1 ENSG00000156273 KTI12 ENSG00000257052 TMEM191C SLC25A19 SEC31A ENSG00000202360 KIF23 HOXB6 FBXW9 NUAK1 VWA2 SIX5 NTSR1
SEMA6B CHPT1 AC007463.1 ENSG00000225234 BEX1 LOC100419046 LTBP1 ENSG00000280233 FXYD6-AS1 ENSG00000272154 LETR1 USP48 MIR199A1 PALM2 AC128709.1 MTLN GLUL PPP2CA FARSB TMEM37 ALOX15 RAD21L1 GJC1 JOSD1 ENSG00000257488
GABRA6 IMMP2L ECE1 CMC2 REPS1 ADD1 MAPK1IP1L MXD4 DEPP1 MTMR8 NUDT15 AGBL5 PALS2 COG3 SERTAD1 AL008718.2 PLAC9 BDNF SLC15A4 RPS2P6 UBE2Q2P13 ARHGAP24 SLC71A1 SLC29A3 RIMKLB
CARD10 AC022098.2 ATP5F1E LINC02777 RNF25 SMNDC1 ABCF3 FAM86HP SEMA7A AC242426.2 ZNF687 RNU5A-8P TINAGL1 AC035139.1 ATXN7L2 SPOCK1 ENSG00000242387 ENSG00000234233 DET1 PUS7L ENSG00000256632 F3 AC096649.1 TMEM50B AC010504.1
ENSG00000248235 GMNC ENSG00000257599 C2orf69 DIDO1 MIR124-2 ENSG00000279602 PGBD2 NINJ2 PCGF5 THOP1 RANGAP1 AL606491.1 TPP2 AC022364.1 AL138966.2 PLEKHG3 SH3TC2-DT AC005537.1 FPGT ANAPC16 FABP7 NFE2L2 HSPG2 KSR1
USP51 DOP1B ENSG00000278020 LINC02259 PIGBOS1 MASP1 CENPQ OSTF1 ENSG00000260173 AJUBA ENSG00000279114 SUGCT ENSG00000269303 ENSG00000279692 TRIM16L ENSG00000232046 LINC00552 RPL36P12 PNLDC1 AL360182.2 TAF1A ESF1 COG5 LINC01504 AC090826.2
RANBP3-DT ENSG00000234494 PA2G4 ZNF614 TMEM215 JUN MYCL-AS1 SYPL1 USP54 TRPM7 IFT20 MEF2D GUCD1 NT5C3A LOC105376944 TRMT6 EIF3H ARHGEF1 DEAF1 PLCXD2 CERCAM R3HDM2-DT RGS3 ENSG00000230832 CD68
ARFGEF1-DT ABCA1 BGLAP MAGED2 LOC124902860 HOXA3 IKZF2 ENSG00000256311 WAC MED19 NUAK2 MIR3180-5 TSPYL2 CDKN1C MIR1295A AC018761.2 TNNT2 RAB11FIP4 NGFR PPP1R13B GRHL1 HARS2 KLF1 RNF144B UNC13B
PURG MIX23 ENSG00000226853 SLC25A21 LOC105371712 SCN1B SLC51A EPC1-AS1 CYB5R3 ABCB9 ENSG00000220583 BAZ1A-AS1 AF111169.1 ZNF563 AC110769.2 TUBB4A TRMT13 PIGV SESN1 ZNF724 AC003102.1 LOC100419977 ZNF850 GPR176 ENSG00000249738
NUDT19P5 ENSG00000253924 ENSG00000262728 TTPA ENSG00000269473 C6orf47 ADH1C C9orf78 Z93241.1 ENSG00000277737 FAM131B ACTA2 ARL8A ENSG00000231188 RORA-AS1 ELMOD2 SPG11 TRPC1 RFX5-AS1 ENSG00000214145 AC021491.1 AL132857.1 LOC124904154 TTLL6 GTF2I
AL031587.4 NECTIN3 AC069503.1 PNMA2 RNF103-CHMP3 ADAM6 WDFY2 ENSG00000257954 AL162412.1 MIR6853 LOC100287290 ENSG00000232065 WAS AC068473.5 ZNF730 ZNF804A MISP CYRIB CAV2-DT TSEN15 CFAP100 HACL2 TSC1 ENSG00000258311 PKM
ENSG00000231304 ZNF439 AP000547.3 LINC02961 ENPP1 PRX GPAA1 SPECC1L SMIM13 SMAD6 MCL1 AC138466.3 HGF ARHGAP20 FLYWCH2 ENSG00000236352 EXO1 AC064801.1 RALGAPB TNFRSF9 ENSG00000226553 C9orf40 THAP2 TSC22D1-AS1 ACAA2
APBB3 KIAA2013 GPR37 IGHV5-51 NANOS3 HDAC11 JAML ENSG00000282840 OAS1 PIP5K1C ELMO3 LUZP1 LINC02210 ENSG00000279601 GPRIN1 TOP2A LINC01266 AC005520.5 FOCAD CLEC4OP RNF185 PKIG ZNF431 SEC24C AC025283.2
CIAPIN1 C1QTNF6 ZNF704 AC091965.1 EGOT ZNF594 SCARA5 PALD1 HERPUD1 ELOVL7 HDHD3 KY APH1A SPIDR HTR2C ACBD3 RPS6P21 ZNF462 TIMM8A PSTK AP001107.3 PCNX2 FAAP24 PTK7 SUMO2
PAK3 ENSG00000229715 ZNF514 NOM1 HOXA10-AS CAVIN2 ADCY10P1 SSTR4 NDUFA12 RSPH6A UBE2T AC107375.1 CBX4 ENSG00000261239 NPAS2 SLC12A9-AS1 LOXL2 ZAP70 AC027682.4 ENSG00000226239 RNU6-1149P AC003982.1 GRTP1 DUSP6 TENT5B
TUBA4B AC242988.1 TMEM260 ENSG00000259132 HSPB6 AC025165.5 NUDT22 PMS2P7 AL772202.1 AL022328.1 GPR39 SCRN2 ENSG00000260213 PIRAT1 LINC01831 AL133372.2 ITGB3 CEPT1 DAB1 TMEM98 CUEDC2 LEMD3 ENSG00000253224 AHDC1 RPS18P14
STK17A CBX1 SUMO1 DLGAP3 PARD6G CYP11A1 MIR6759 Z98884.1 TMEM171 MVP TRIQK ZNF17 F11R SLC16A7 WFIKKN1 RNU2-37P PHLPP2 MEGF6 SNAP25 TAL1 DZANK1 ENOSF1 AMBP BIRC5 SPTSSB
USP25 PCDH11X IRF2BP1 ENSG00000242756 UBB BTG4 LINC00877 NCAN LINC00898 TOR1AIP2 ENSG00000256028 ATP5IF1 STARD7 DHRS7B STYX LINC00945 SLC25A3 FCHSD2 AC079447.1 ENSG00000228393 SARDH NUP188 ROSSALIND HES4 ECD
RAB7A ZNF503-AS2 TMEM121 RELCH C9orf163 NFATC1 CHST5 SLC38A1 MAIP1 CSKMT AP006623.1 SUPV3L1 ZBTB35 LINC02870 ISCA1 PRKAR1B HS2ST1 AC242426.3 ID3 FETUB ZDHHC11B RNVU1-4 CIROZ MTCL1 ENSG00000268729
SDHAP2 TCAP CRPPA SLC12A7 BCHE ENSG00000259753 PDF LINC02068 ST3GAL2 EP300-AS1 RPL19 ALDH1L1 SNPH CNN3 AC023347.1 MORC2-AS1 LAMA2 ARHGAP25 GPC1 PUM1 MTERF2 ENSG00000259098 ENSG00000247570 RDH11 ENSG00000254732
VWDE ABCA2 PLEKHD1 KCNA6 PSME2 DKK3 BCAN AC009522.1 NAA15 BBOX1-AS1 SMAD3 SPAST AL513327.1 SMPDL3A ENSG00000235988 DENND4C ENSG00000282933 ANKMY1 FHIP1A-DT ENSG00000279363 INGX UBE2I IGLV1-51 ENSG00000272524 ZHX2
SNORD35A ENSG00000279753 PRSS42P MAPK6 SEC61B RASGRF1 ARSJ OSR1 KRT10-AS1 GLIPR2 PCBP3 RGS10 CNOT6L LINC01356 SRPRA B3GALT1-AS1 LINC00520 GPR65 CAPN10 NEMP2-DT GHR LAMTOR4 TRRAP NDUFB9 SPRY4
UNC93B1 TOMM70 UBXN10 PAXBP1 SNX30-DT HDIP1 FAAP100 ENSG00000280893 AVPR1B SPAG16 TGFB1I1 OVOL1 SEL1L DDX25 ZNF862 TEP1 STK35 ARHGAP4 C21orf91 IK PNPLA2 KCNJ6 LOC124902568 CLN8 LHPP
CD99L2 HDC FITM2 GNA13 H2BC15 ACSS1 SUPT6H MED12L CRYGEP RASSF3 PROSER2 MAOB IKZF4 BRD3 AL512380.2 SERTAD2 FEZ2 WBP1 P3H2 AC135050.5 ENSG00000186369 TCEA1 SLC10A7 MAPK8IP3 TMEM255B
AP002807.1 PCCB RBBP5 KIFC2 MED11 CHCHD10 TEKTIP1 EXOSC8 HLX-AS1 SKIDA1 WDR24 ENSG00000263307 MRPL37 LINC01779 KPNA2 VWA3A USP34-DT CH25H ENSG00000260101 KCNIP2-AS1 FAM131C CRB3 KCNT1 CEP41 KLF6
TNKS2-DT AP001505.1 GHET1 RMDN3 MTDH TM9SF4 VPS33B-DT ENSG00000273265 VDAC1 TTC19 INSR AC074099.1 CRAMP1 PRAP1 KIF9 AF111167.1 RNA5SP194 SUGT1P4-STRA6LP AC092807.2 CCDC180 MIR5588 BTBD6 LINC02408 JTB SLC9A7P1
CD46 ZACN ADCY3 YPEL3 ATP5MC3 SLC6A12 MOSPD3 ETAA1 TRMT1L ENSG00000254973 NPR2 SOCS2-AS1 TAF1B ZNF652-AS1 BBS7 PLAC9P1 LINC02880 ENSG00000267598 AC010595.1 LMLN ENSG00000270024 BNIP2 ENSG00000254635 DUSP18 SLC25A42
AL512506.1 CYP2C9 TTC21B ZSWIM5 CHRNE SFMBT1 FBXO28 GNAZ IRF2BP2 TMEM11-DT CMTM7 LINC00838 HMMR ENSG00000250771 LRRC8C PHAF1 RFC4 TAF12 ELL2 PSMA6 IFI30 AC018653.3 CCDC186 MIR31HG UBC
GPATCH3 TFR2 KHSRP CPN2 COL27A1 CARHSP1-DT MMADHC RBBP4 AK3 SLC6A9 LOC105376060 PHF23 BTBD19 ENSG00000159239 SIGLEC14 RFWD3 NHLRC4 AC018766.1 TCL1B ZNF768 ENSG00000249846 ADARB1 GADD45B ANGPT1 ENSG00000255122
POLR3C ENSG00000221891 GCH1 ZNF225-AS1 ENSG00000236099 AC084125.4 DRD2 AC093766.1 ZMYM1 ZNF350 RPL7AP12 ENSG00000255517 ELFN2 RAB3B MEA1 LOC100533852 PROX1 AC010319.3 CDK2AP1 HACD4 RHAG IGLV4-69 MRPS14 POSTN HDDC2
TPD52L2 ENSG00000228572 FRMD3-AS1 CSGALNACT2 PGLS ERP29 ACTR6 HSP90AA1 FAM110C FAM111B CLTA AP000911.1 VEGFC KCNS1 KRT8 ZNF766 SGSM3 ADAM9 IMPA1 FRRS1 AL139286.2 ODAD4 ZNF611 SIVA1 TMEM225B
PHF21B DEPDC7 DAZL MIR3665 SLAMF7 AC008738.1 CLDN4 AL645941.1 CCDC116 MET KATNBL1 MSMO1 MARCHF6 LRRK1 SMIM2-AS1 METAP2 LINC01117 LINC01011 ZNF471 LCP2 RNASEH1-DT PTPRN CHST1 CAPN5 EXTL3-AS1
MORF4L1 NUDT5 LINC00112 ENSG00000259642 ENSG00000278993 HSD17B2 NEUROD1 SIPA1 UFSP1 RNA5SP248 SYN1 IMPA2 POGK RNF40 ATP6V1H DHRS1 F8 MYOZ3 TMTC4 LOC105375523 ABHD14A RN7SL499P PTPRM COX5B ADAM23
ZNF665 NFKBIE H2BC14 FHIP2B DHRS11 ENSG00000274322 MARVELD2 HSPB8 RARB OSTM1 BCAM IFT43 BACE2 NKAPL ARL6 CHN1 ENSG00000274915 LETM1 PLXNB2 CPB2 ENSG00000233825 PALMD MAX EMC8 MAST2
ENSG00000234705 MAPK12 BBS12 AL512288.1 ENSG00000261813 ORMDL2 ENSG00000225173 NADK2 EIF2D PPOX ESCO1 OXSR1 CA14 ARMCX3 ALG2 RPUSD1 ACBD5 MINDY2 CCT6P3 PRODH2 ENSG00000280163 TMEM179 NTPCR FAM86B2 WDPCP
TSLIG1 ENSG00000266718 ENSG00000232600 ENSG00000261514 TMEM238 SPAG6 KMT5AP3 NHLRC2 KANSL1 PRDM10 ENSG00000250039 LINC00336 PKD1 PDHB TRIP4 TRAF3 EFCAB14 AC008750.5 PRKCH CNIH3-AS2 ZNRF1 C16orf89 ENSG00000268869 MTSS1 RGP1
FBXW7 SKIL ZFX-AS1 LOC100422519 PLAAT1 BCKDHB IGF1R AC009720.1 HEXIM2-AS2 SLA HSPA13 ARID1A AMACR DLGAP5 PPARD MANEA PRSS23 NDUFS1 DENND1C SPTBN2 MYO1D AC040169.3 DEK AC007249.1 RALA
KBTBD7 ENSG00000262962 ARID1B PSIP1 ADARB2 ATOSA ENSG00000233225 CHD4 ARMC12 AC021134.1 DTX4 TRMU ENSG00000186448 AC019254.2 SULT4A1 MIR3150BHG AL355306.2 ENSG00000230124 CCDC142 TXNDC12 DOCK8 F10 SDK2 DHRS4-AS1 MLH1
ARL9 CHMP4C DGKQ IFT52 STMN1 HSD17B10 RPS5 B3GALT6 HORMAD2-AS1 ENSG00000260081 TSHZ1 FAM163B SUGP2 NLGN1 CDC42BPB NCKAP1 USP10 ENSG00000255864 ENSG00000258568 MIR199A2 SPMIP4 ANKRD65 RIPOR3 ENSG00000251537 WFDC1
SAT2 ENSG00000239332 RAB24 LOC102723690 AP002770.1 UTRN MTCO3P22 NCKAP1L GASK1B-AS1 BCAR3 STIP1 MIR647 HSD11B1L STUM ZSCAN20 AC100835.1 MYL6 POU5F2 ENSG00000235121 FOXP2 TRIOBP LINC01097 NRF1 DSTNP2 KIAA2013P1
CHD6 DAG1 B4GALT5 LRCH3 ENSG00000267239 RAB33A AC008870.1 RBBP6 WDR33 C6orf141 ZNF512 MAP6 RBM11 SNRPB GAS2L3 AL359878.1 ENSG00000206145 KLHL11 GSAP ZNF525 ENSG00000230258 KIFAP3 SPHK2 SIK2 ENSG00000246250
ASXL1 ENSG00000267736 RNU6-411P EFCAB12 PLCG1-AS1 LY86-AS1 AC009812.1 POPDC3 CARD9 AKAP1-DT IKZF3 TMIE ZNF333 AC135279.4 PRC1 CELF4 HES7 SHMT1 ZCCHC4 SELENOK CHRNA2 ENSG00000257489 PHACTR4 FKBP9P1 FBXL4
ANGPTL2 TM9SF2 RAD51D DPYSL4 TPCN1 MED1 AFF4 LRRC37A17P KIF12 COASY ENPEP ENSG00000215237 C14orf39 CACFD1 ANKHD1-DT SLC16A11 EFR3B ANKRD39 SLC25A12 NAP1L3 MBL2 DLK2 ATP6V1A WWC3 PDCD1
C1QBP ENSG00000269954 ENSG00000258446 ATG9A NTN3 ENSG00000275437 SLC25A30 TSNAXIP1 ENSG00000205716 AC020910.5 AC005544.1 AC084398.2 TRIM71 CD19 PPP1R12A ENSG00000264300 ENSG00000257830 PYCARD BUB1B ENSG00000217801 RNF168 TOP3B RPS9 LINS1 PGGHG
CEP120 ENSG00000224128 CHCHD4 FKBP11 RIGI MASTL ENSG00000268975 ILDR2 MIR4734 GRID2IP CDYL2 MYADM PCOLCE ENSG00000230521 TIMM29 RFC2 USP1 FASTKD5 EPHA4 GGA2 C1QTNF2 ENSG00000263934 KDM5D ENSG00000270775 ZEB1
ENSG00000267332 AC009065.1 LOC124905176 ENSG00000188365 CYSTM1 COIL MARCHF4 BRSK1 PLA2G1B ENSG00000124593 USP2-AS1 AC112484.1 TOB1 CIDEA SCARNA16 ANXA3 TGIF2-RAB5IF ZNF428 CRX MGME1 DDX27 TLL2 TRMT9B SH3BP1 RARA
EML4-AS1 AL162497.1 TRBJ2-4 IDH1-AS1 TRBJ2-2 S100A10 IKBKG TUNAR SMAP1 LINC02356 ENSG00000260057 MMP26 ELP6 STX11 TTLL12 FAM174C CHN2 AP3S2 EYS ZNF182 PRICKLE1 ZC3H4 MRFAP1 RN7SL473P VPS8
RCOR3 PARP16 ENSG00000216331 KCNH2 MIR4443 LDB2 JAM2 TMEM35B TMCC1 ITGB3BP AL162386.2 LOC124904809 WDCP RAB3A FAM133B FGFR3P6 PAK2 PLEKHG4B MAP9 FTL APOH DPP6 DUSP19 PLD6 ENSG00000279187
AC015912.3 GPKOW RPLP0 NAA60 PDE4DIP ENSG00000245750 OVOL2 STARD5 PUM2 SECISBP2L KRTAP5-AS1 RASEF HCRT DRC3 ENSG00000227959 ENSG00000224888 ASTE1 TMIGD2 ELAPOR2 TRAPPC9 ST6GAL1 ENSG00000272752 RPS16 REN ITIH5
RNVU1-7 GOLIM4 ZCCHC9 HERC2P2 NKIRAS2 WBP2 ENSG00000197536 PLEKHM1 AAR2 LDOC1 HMSD KCNK5 EFNA5 MEAK7 AC004854.2 FER1L4 MT1G AC010973.2 CKMT2-AS1 BBOX1 ENSG00000280417 TREH ENSG00000230185 RNASE11 SLC17A3
C1orf105 MSANTD1 C5AR2 IPPK ENSG00000270896 SMARCE1 AC231533.1 ENSG00000259130 ENSG00000228340 ABCA17P C1QL4 ETV2 ENSG00000274086 AC009292.2 FTSJ3 ANP32B WDFY1 MRPS18A ADGRL3 KBTBD6 MT-TI VRK3 ENSG00000145979 ENSG00000279983 LCN12
SPDL1 LCMT1-AS1 CDYL-AS1 BNIP1 FAM135B TAPT1 ZNF43 EPHB1 DNLZ ZC3H15 RABL3 PI4KAP1 ENSG00000219294 SCAT8 LINC01022 ZNF598 CREB3L2 TMC2 IRAK2 DFFB ZNF749 MINDY2-DT ENSG00000247735 ENSG00000224066 LPL
MNX1 SH3YL1 TENT2 ACTMAP WT1-AS TGFBI EPS15 C17orf100 ENSG00000260352 LINC00682 MIR4767 FASTKD2 ARSK CHRDL2 DKFZP434A062 GIT1 IQCK ENPP3 SLCO4C1 ENSG00000261437 TNIK CHTOP SVOP CORO1A H2AJ
SAMM50 ENSG00000176124 ASTILCS CALD1 NKILA UHMK1 SGTB ATAD3C CADM1 TMEM198B TMEM134 ZRANB2 ETS1 OOEP HADHB SPON2 CDK5RAP3 ADAT1 MIR9-1 PIK3R5-DT ENSG00000253552 CALB2 FUOM ARL6IP4 CSAG1
NIBAN2 TTC23 ENSG00000254151 HCG9 RPL3P1 DPAGT1 USPL1 PODXL2 CYB561A3 LINC00921 EP300 APOL1 SOX5 MOAP1 ATP1A1 ENSG00000273046 ENSG00000273331 LAMA5-AS1 SOX9 LMBR1L MYLK3 ENSG00000203414 EIF3I HPS4 AC117373.1
CDCA7L MIR7155 ZC3HC1 ENSG00000235035 TMEM273 ZNF568 RPL37A TRMT1 ZNF649-AS1 H1-8 DNMT1 MED16 MARK2P19 ADAT3 HPS3 CRISPLD2 SNRPN ECM1 ENSG00000239985 PCSK6-AS1 AL356859.1 GPN2 AC025442.1 DECR1 POLR2LP1
